Organism: Homo sapiens
Source: ChEA3 tissue library, hematopoietic
Content: genes co-expressed with the factor in samples of this tissue

Co-expressed genes (300):
AC069063.1 SNX18P13 CLCA4 CTD-2008P7.6 RP3-354N19.3 CYP2J2 RP1-89D4.1 PRR13P3 NEK6 STSP1 EIF4A1P7 CTD-2132H18.5 MTCO1P29 OR5K4 EIF4A1P2 RP11-579O24.1 TRIM64C RP11-32A1.2 RP11-134E15.1 NRG2 RP11-274J15.2 MEMO1P3 ARL1 GARS1P1 BTC
OR2AG1 RP11-589M4.4 ALKAL2 NUTF2P7 SYN1 CTC-295J13.3 RP11-377K22.2 CTD-2320J21.1 RP11-788A1.1 GABRR2 RP1-273G13.2 CZIB CTC-479C5.11 RP11-403I13.9 SKAP1 DOLPP1 RP11-508N22.11 RRAGA TMEM256-PLSCR3 DNAJC8P1 FTSJ3 RPS24P6 SYS1-DBNDD2 AC114783.1 RP11-325E14.2
TSC22D1 EEF1A1P3 RPL19P20 RPL7AP3 NPM1P43 ATP6V1E1P1 RP11-257I8.1 RP11-949J7.8 TRAF6P1 YY2 DRC10 LRRC73 RP11-50D9.4 RPL23AP12 SEPTIN14P4 RPS7P5 RP13-379L11.3 LL0XNC01-138C3.2 CST5 RP11-386M24.4 MAP3K6 CTB-179I1.3 CTD-2311B13.10 AC006070.12 RP11-567B20.2
PPP1R10P1 RP11-346K17.3 RP11-760D2.9 SCP2D1 IGHVIII-13-1 RPL35AP30 RP11-856M7.8 OR4D9 DEFB119 PTF1A RP5-966M1.4 RP11-614F17.1 CGB7 USP17L5 USP17L27 USP17L28 USP17L29 USP17L30 RP11-578F21.2 NDUFB4P9 RP11-586D5.3 RP11-386B13.1 INO80B WEE2 SLC16A14P1
FXYD6P1 RP11-115A15.2 TBC1D3P7 GJB4 RP11-22N12.2 SPRR2A BTBD17 MRPL57P1 PARD6A STON1-GTF2A1L RP11-176H8.3 SAGE2P GNRHR2P1 RP11-281O15.5 STS TYW1B UNC50 FGFR3P6 CTD-2126E3.5 KIZ HSPE1P6 ARHGAP42P1 TAFA5 RP11-393K19.1 KRT8P44
RP4-753D5.3 GUSBP12 EEF1B2P8 ATXN7 RP1-57E3.1 OR2L13 WRNIP1 MBL3P AC012671.2 FRMPD4 CDC27P2 AC093166.1 ST6GAL2 BNIP3P20 RPL17P11 AC007365.4 MON1B TMEM200C SMARCE1P3 RP11-219H23.1 GOLGA6C DEGS2 KLHL9 GPR176 MPV17L2
SPINT1 ZNF229 RP11-793K1.1 FBF1 RP11-88H1.1 CLK3P2 C5orf47 CDH26 HES5 PIP5KL1 ST13P10 DIPK1A ACTBP14 CYCSP1 PHETA2 RP11-553L6.3 AC098614.1 RP11-734E19.1 OR6C7P ATP6V1G1P3 ZSWIM1 RP11-344P13.3 RPSAP76 TPT1P13 GXYLT1P6
PDE4DIPP4 RP1-181J22.1 HMGN2P21 RP11-356M20.2 CH17-258A22.4 RP11-252A24.8 AC023908.1 RP11-50O21.1 ZNF92P2 SUV39H1 RPS4XP18 CTD-2282P23.1 FARS2 CDC27P1 RP13-313G19.2 ZBTB6 PKD2L1 IRF2 BRD7 PAIP2B CD1D SYDE1 RAB28 RP11-380I10.2 BMERB1
PHF1 CTC-232H10.1 BEX1 PLA2G6 DUX4L35 RP11-60E8.2 RHOBTB1 PRELID3BP10 NEURL3 FTLP12 KRT18P38 RP11-732A19.1 PML RP3-365I19.2 IGHV1-45 PACS1 GPC5 RP3-417G15.1 RPL23AP15 RP11-841C19.4 RP11-126D17.1 RP3-399J4.2 RP11-626K17.2 TRAF3 TCF12
PDCD2L SLC38A1 RP1-232L24.4 RPS3AP43 STRN PLK2 SRSF8 ZNF275 SPIN3 RPSAP22 RP11-797H7.1 GRK3 NPM1P47 NCOA7 ATN1 RP11-6K23.1 MAPRE3 RP5-1187M17.10 HOXC4 RPS12P2 SLC25A18 AC005786.3 RPS4XP10 TMEM101 SLC37A1
RP11-278L15.6 TFE3 RPL5P12 UBE2NL RP11-156G14.6 HPD HTT RALGAPB TGFBR2 AC012066.1 RPS2P24 ITPRIP CTD-2313J17.3 LIN37 GGA3 FUZ HNRNPDP1 RP5-1174J21.2 RP11-558O12.1 ST13P3 RPS27P23 C2CD2 ZXDA RPS27P15 SLC66A2
REREP1Y RPSAP47 MRPS31P5 RPL5P10 LRRC23 PLEC MMAA BNIP3P8 RP11-366M4.15 DDX17 ITPRID2 SDR9C7 TMEM42 SCRN1 ARPC3P1 ZDHHC1 SLC22A6 RFKP2 TCP11L1 CTD-2213F21.1 H2BC8 RP11-96A1.4 ATP5PBP4 FHOD1 GPN3P1

Transcription factor: ZBTB4 (zinc finger and BTB domain containing 4)
